Organism: Homo sapiens
Source: Harmonizome dataset Pathway Commons Protein-Protein Interactions
Set type: interacting protein
Association: protein-protein associations from low-throughput or high-throughput protein-protein interaction data
Measurement: association by data aggregation

Genes (780):
AR, CARS1, MYH9, RPS26, USP11, EIF3H, AIMP1, SCFD2, XPO7, C11orf58, PLAA, NFKB1, SRSF1, SNRPD2, MYH10, LPCAT2, MCCC1, CNOT3, CD6, GRWD1, RRM1, TARBP1, OTULINL, DLST, LPCAT1,
SCCPDH, SNRPE, ATP2A1, CANX, LMAN2, BIRC2, FKBP8, RPS23, UBR5, KLHL42, NUDT16L1, H1-2, DHX9, DPY19L4, POC1B, NCKAP1L, ZBTB33, RAMAC, M6PR, KRT5, SSRP1, TUBB8, SERPINB8, TTC1, BAG6,
WDR48, IRS4, FAM184A, CRBN, PPP1CC, SLC25A5, KPNA4, ATP1A1, CYRIB, DNAJA2, GNAS, ATP2B2, VASP, MYO1F, ATXN10, PRDX1, HNRNPD, PCBP2, DCUN1D3, KRT13, DCAF4, YBX3, POLR2G, LARS1, ERGIC3,
MPPED1, SART3, RPL27A, AHR, SDHA, PDIA6, PABPC3, DCAF8, USP15, CUL1, SLC1A5, POLD1, LYZ, SNRPB, S100A7, NELFE, TUBB, BLMH, FN3KRP, DHCR24, DET1, GRK3, BABAM2, DCAF1, GNAL,
DCAF5, HNRNPUL1, CYFIP2, CSTA, GMPS, KRT85, PLOD1, HSPD1, RBBP5, LRRC8C, ACTN4, KIF5A, PABPC1, XPO1, HEATR3, ACTG2, KCTD12, DYNC1LI2, NDUFS1, PCBP1, SLC3A2, EIF5A2, TUBA4A, OGDH, SKP2,
ATL3, KLHL18, ERCC6, H2BC21, NAF1, PHIP, RTRAF, RNPEP, DLGAP3, KRT1, UBA52, ATP2A3, RBMXL2, TXN, TAF15, SQOR, TRPC4AP, YWHAG, H2AC14, UBA7, TUBA1C, SHQ1, ANKRD39, PSMA1, CSNK2A2,
HADHA, BRWD1, SYNCRIP, CYRIA, PTK2B, RPS6, ERCC8, RPS27A, PABPC4, LIN7C, ESYT1, RPS7, CCT5, BTBD2, DHX15, SEM1, GRK2, KHSRP, IGF2BP1, WDTC1, B3GNT4, GALK1, PALS1, SMU1, MCM4,
RBM14, CPSF6, PSMC6, RPS2, STAT3, RPS6KA3, AGL, IPO8, DARS1, ALDH18A1, FBXO44, ELAVL1, FBF1, APEH, WASHC5, VPS35, DCAF12, RARS1, GPS1, ELOC, NUDC, SRPRA, SKP1, ATP1A4, ATP2B3,
DNAJA1, DTL, TRIM27, CUL2, HSP90AA4P, IPO5, SCAMP3, RPS20, COPS7A, H2AZ2, WDR5, CSTF3, DCUN1D5, RPL11, KLHL24, RBX1, RPS18, KRT10, DCAF10, CLPX, RNH1, EEF1D, VARS1, ATP1A3, RPL23A,
RPL14, RPS25, RPL6, KRT2, UBA1, HSPA9, ALDH2, FBXO7, TUBB1, WDR70, KRT71, ATAD1, BTBD1, PLS1, FAF2, KLHDC2, ABCD1, NEDD8, KRT76, PSMD13, HNRNPH3, CSDE1, MOGS, USP1, HNRNPAB,
SNRPD3, KPNA2, ATG7, KRT9, NRDC, ACTN2, ILF2, AMFR, CAMK2D, IKBKB, HSP90B1, TCEAL2, LGALS3BP, CAPN2, LANCL1, TNPO1, RPS6KA2, RBM4, TUBB3, MARS1, FUS, PRKACA, AHCYL2, RPL3, PSMD14,
GCN1, RPL24, UBR4, MDM2, DOCK8, HNRNPA2B1, KPNB1, GPN1, HSPA5, COPE, ALDH1L2, CARD9, RPLP1, IPO9, LDHB, SH3BP1, OIP5, IARS1, DHX30, OLA1, DMWD, CTPS1, GNAI2, PABIR2, ACTBL2,
SLC25A12, KLHL22, DDX3X, RPL31, SNRPA, ATP6V1A, AARS1, ZWILCH, DOCK9, PFKP, HSP90AB1, PIAS2, TLE2, PSMD7, RPS6KA1, KLHL8, OGDHL, UBC, EED, RPL18, RPLP0, RPL35A, ALAD, RAD51AP1, COPS4,
MCM6, CCNE1, KIF5C, SFXN3, CAND1, APBB1, HNRNPK, EIF3F, UBB, PSMD3, PPA2, ATAD3C, TUFM, SRSF7, ZNF639, KLHL12, PSME3, CCT3, PPP1R12A, RPL21, TECR, HSPA1B, PHF1, KLHDC3, RCN1,
WDR11, ATP6V1B2, RPS3, ERLIN2, PRR4, DCAF17, CTPS2, PSMD12, TUBAL3, ASB6, FAR1, BAG3, DDA1, DDB1, KLHL20, ALDOA, HSP90AB4P, USP12, NSF, TTN, FBXW9, STK11, OPLAH, BZW2, RPS16,
PLS3, EEF1A2, RPL10A, TBL3, SMARCB1, XRCC6, PHGDH, ATP2B1, KLC1, PDCD6IP, TCOF1, JUP, RPLP2, UBE3C, EIF4A1, WDR26, MAPK1, AP3B1, HAT1, RPL8, TOR1AIP2, RPL7A, STUB1, RPS15A, ARHGEF4,
FBXO46, DAPK1, HSPA8, IDH2, EIF3D, NCSTN, MTA2, AGPAT5, PSMD2, SF3A1, PPP1CA, KYAT3, LRPPRC, SUN2, XRCC4, DDX1, ITGB2, PLIN3, RPTOR, CAT, CYFIP1, SKIC8, TIAL1, H2AX, TUBB4B,
PPT1, NEK9, CHI3L1, PATJ, KRT14, CRTAP, PRMT5, FEM1B, VCP, COMMD1, SALL2, ATP4A, RPL27, PAGE1, SSB, KTN1, SNRPD1, PGAM5, GART, DKC1, COPS2, SRSF3, WDR82, DCUN1D1, KRT75,
DYNC1I2, FANCM, ZBTB2, XRN2, EIF3A, SNRNP40, AHCY, AHCYL1, DNAJC9, BTBD9, BCR, DCAF15, HSP90AB2P, HNRNPCL1, NAE1, CFAP157, TLE1, HNRNPR, PIAS1, EZH2, STXBP2, ARHGEF7, EIF4A2, FBXO17, RPL29,
MYO18A, LRCH2, RPL4, EEF1G, RPL7, PRKAG1, TP53, COG4, EIF4G1, PPP2CB, PJA2, PDHA1, RPL26, H2AC4, IWS1, CAPZA1, IMPDH2, SAMHD1, KARS1, ADK, SLC25A24, KDM4A, CSNK2B, COPS8, COPS6,
TARS1, NUCLEOLIN, RPL5, PSMD11, TUT4, CUL4A, PPP1R9A, NONO, DCAF6, KRT24, PFKL, FBXO22, ACOT8, DDX5, PRKDC, CALM1, CTNND1, PSMD1, PSMC4, KLHL13, TNPO2, TPP1, FDFT1, C1QBP, COPS3,
SUPT6H, COP1, PRKCD, CCT8, DAZAP1, NUDT1, AMBRA1, CTNNB1, PDHB, ERCC4, YBX1, POP7, UQCRC2, KBTBD7, EMG1, CCDC80, PPIA, MCM2, ATP2A2, GRK5, CDK4, CORO7, DPYSL2, DHCR7, H2AC13,
PSMD6, RPS4X, CKS1B, CSNK2A1, UBE2M, EWSR1, SURF4, DDB2, KLHL9, CNOT10, RNF2, TTLL7, ATP1A2, CLPB, HNRNPM, RPL12, CKAP4, YLPM1, JARID2, TRIM28, SHKBP1, ZYG11B, ESR1, KLHL15, ARNT,
LRP1B, WRN, COPA, DNM1, RPS24, GAPDH, SCN1A, MYCBP2, CDT1, HNRNPDL, COPB1, ARHGAP4, PHLPP2, SCYL1, SIRT7, WDR5B, PHLPP1, DNM3, ACTN1, RTCB, EXOC5, ELMO2, HNRNPH2, BRWD3, GNAI3,
VDAC2, RPL13, POLR2I, TRMT11, HSP90AA1, GNAO1, ACTA2, SRSF4, ATAD3A, PPP2R2A, CNOT11, SERPINH1, CCT7, NOMO1, GFPT2, DNM1L, PSMC5, ACLY, ALDH9A1, LARP1, HSPA1L, TUBB4A, RPL23, TRAP1, MPDZ,
GFPT1, DDX56, RWDD4, NHP2, LRRC14, ACTN3, RPL26L1, PPP1CB, ENO1, DCTN2, DCAF11, USP4, RPS13, SF3B3, BOP1, SLC7A5, COPS7B, ATP2B4, BUB3, GARS1, SLC25A13, SUMO3, UBR2, NIBAN1, ELOB,
CCT2, EIF4B, HNRNPH1, COPS9, YWHAH, ANXA7, ATP5F1B, WDR76, CSN2, ILKAP, HSD17B10, AP2B1, CPT1A, CLTC, LCP1, P3H1, CUL3, GNA13, PCBD1, RPL35, EEF2, TFG, KDM4D, PRKACB, GPN3,
APP, WDR77, GNA12, EIF3B, IKBKG, RPL15, ACTG1, BMI1, ENO2, DCAF16, PRMT1, KPNA1, TIMM50, EIF4G3, CCT6A, HNRNPF, DNAJC10, ZMPSTE24, PRPF3, CDK2, TOPORS, IPO7, RPL30, AFG3L2, WDR20,
ARHGEF10, QPCT, IKBIP, SNRPG, PAICS, TRIP13, SUZ12, KIF5B, SEC63, IDH1, DCUN1D4, AP1B1, ATP6V1H, SNRNP70, NAP1L1, AP3M1, EIF2A, HNRNPA3, DCUN1D2, PALM2AKAP2, XPOT, COPS5, DNM2, ARHGEF2, IMMT,
EFTUD2, NCAPG, XPO4, COLGALT1, KCTD3, RBBP4, FBXO11, COPG2, CAP1, DCD, HNRNPA1, HADHB, CSE1L, ERLIN1, MYO1E, RBM3, SNRPC, HSP90AA2P, HARS1, RPS8, SEC23B, UCHL3, NR2C2, SET, LRR1,
MCM5, UBXN7, CUL5, USP7, PCNA, COPB2, CLGN, DDOST, RPS14, QARS, EEF1A1, UBR1, PPIB, TMPO, ESYT2, KRT16, PPP1R9B, NOP10, VHL, TLE3, FASN, GNAT3, COPG1, ARHGEF11, XRCC5,
RPS11, MSH2, CDC37, PSMC3, PRDX3

Set: CUL4B
cullin 4B. This gene is a member of the cullin family. The encoded protein forms a complex that functions as an E3 ubiquitin ligase and catalyzes the polyubiquitination of specific protein substrates in the cell. The protein interacts with a ring finger protein, and is required for the proteolysis of several regulators of DNA replication including chromatin licensing and DNA replication factor 1 and cyclin E. Multiple transcript variants encoding different isoforms have been found for this gene. [provided by RefSeq, Jul 2008] (NCBI Entrez Gene Database, 8450)
Link: http://www.ncbi.nlm.nih.gov/gene/8450
